Drugs and their targets in the Therapeutic Target Database (DSigDB)
Organism: Homo sapiens
Each line gives the genes, then the name.

inhibitor of METAP2 -> Agm 1470
inhibitor of METAP2 -> 8-HYDROXYQUINOLINE
inhibitor of METAP2 -> 5-bromo-2-{[(4-chlorophenyl)sulfonyl]amino}benzoic acid
inhibitor of METAP2 -> CHEMBL166127
inhibitor of METAP2 -> 2-(2-Pyridyl)benzimidazole
inhibitor of METAP2 -> 1,3,5,6,8-Pentamethyl-1,10-phenanthrolinium
inhibitor of METAP2 -> CHEMBL199925
inhibitor of METAP2 -> sulfonamide compound, 5
inhibitor of METAP2 -> T6872985
inhibitor of METAP2 -> CHEMBL370420
inhibitor of METAP2 -> CHEMBL352049
inhibitor of METAP2 -> A-357300
inhibitor of METAP2 -> AGN-PC-0MUCV0
inhibitor of METAP2 -> 4-(p-Tolyl)-1H-1,2,3-triazole
inhibitor of METAP2 -> CHEMBL202826
inhibitor of METAP2; drug s of METAP2 -> UNII-FI471K8BU6
inhibitor of METAP2 -> sulfonamide compound, 8
inhibitor of METAP2 -> Benzoic acid, 5-ethyl-2-[(phenylsulfonyl)amino]-
inhibitor of METAP2 -> CHEMBL199982
inhibitor of METAP2 -> sulfonamide compound, 10
inhibitor of METAP2 -> 5-METHYL-2-[(PHENYLSULFONYL)AMINO]BENZOIC ACID
inhibitor of METAP2 -> 1-Naphthalenecarboxylic acid, 2-[(phenylsulfonyl)amino]-
inhibitor of METAP2 -> D-Methionine-(methyl-13C)
inhibitor of MGAM -> PONKORANOL
inhibitor of MGAM -> cellobiose
inhibitor of MGAM -> 1,4-dideoxy-1,4-imino-d-arabinitol
inhibitor of MGAM; drug s of MGAM -> MIGLITOL
inhibitor of MGAM -> CHEMBL84940
inhibitor of MGAM; drug s of MGAM -> voglibose
inhibitor of MGAM -> 2,5-Dideoxy-2,5-imino-D-mannitol
inhibitor of MGAM -> CHEMBL79727
inhibitor of MGAM -> CHEMBL199829
inhibitor of MGAM -> De-O-Sulfonated Kotalanol
inhibitor of MGAM -> AC1NV2R7
inhibitor of MGMT -> 6-Benzyloxy-5-nitroso-pyrimidine-2,4-diamine
inhibitor of MGMT -> S-Benzyl-L-cysteine
inhibitor of MGMT -> o6-benzylguanine
inhibitor of MGMT -> CHEMBL325053
inhibitor of MGMT -> CHEMBL121479
inhibitor of MIF -> CHEMBL1256370
